ZFR2
Homo sapiens, Enrichr library Enrichr Submissions TF-Gene Coocurrence

Set type: genes that most often occur with a transcription factor in gene lists submitted by users
Resource: http://amp.pharm.mssm.edu/Enrichr

Genes (299):
ATP2B2, SYT7, FGF12, RORA, EEF1A2, SYT1, TENM4, CARMIL3, PEG3, BASP1, AKAP12, HYAL1, NDRG1, FZD9, PDPK1, MMP17, ATP1A2, GAS7, APC2, LMTK1, GADD45B, ANGPTL4, COL6A1, PCDH1, TINAGL1,
TUBB4A, RAP1GAP, SPTBN4, HCN2, JPH3, PRKCB, TTYH1, SRRM4, C1QTNF1, AURKB, CELSR1, ID2, CNTNAP2, JUNB, DPYSL4, ADAM11, SERPINB8, ABCA1, FGFR1, RGS11, NMNAT2, RAB11FIP4, UNC5A, ANK1, L1CAM,
CAMK2B, IGF2, FGFR3, ASTN1, FCHO1, LRP1, LPL, KLF4, INPP5J, GABBR1, CHST1, HHAT, RAB3A, NDRG4, DDR2, NPPC, PRKCZ, MATK, MRTFA, ACHE, SLC8A2, NCAM1, ATP8A2, GAMT, DDX25,
SERPINE2, ICAM5, SLC22A17, EGR3, PACSIN1, SYNGR3, PTPRN, CBFA2T3, CACNA1G, CADPS2, CKB, CXCL10, SHC2, CTNNA2, KCNN1, GRIN1, PLA2G7, DBP, DNMT3A, COL18A1, HOOK1, OLFM1, LHFPL3, RYR2, RHBDL3,
ABLIM2, OLFM2, SEMA6B, ID3, DPYSL3, SMPD3, PXDN, ABTB3, CACNA1C, NPTX2, DLGAP3, SORL1, CD200, PDGFRA, NCOA3, KCNH2, SFRP1, VLDLR, LPAR1, KIFC2, COL4A2, ATP1A3, IGSF21, CDH3, RYR1,
MN1, ELAVL2, TRAF3, MPP2, CRMP1, NRXN2, CHGA, SYP, KIT, TLE2, ZNF467, VSIG2, BMP7, DLGAP2, KCNB1, PPP2R2B, MLF2, PCLO, GNG7, CHD6, BHLHE40, SORBS2, FN1, ATF3, PGF,
RBFOX3, GNAO1, NPTX1, SNAP91, PCDHB16, PHACTR1, ABCB1, ITM2C, PRG2, S100G, CTSF, SYNPO, PLEC, CHGB, ARHGAP45, DPYSL5, CUX2, FXYD6, PTPRN2, CACNA1E, RAB6B, VCAN, DNM1, ADGRB1, BCL11A,
BCL11B, ADCY1, CXCR4, CELF5, LGALS12, CPEB1, RASGEF1A, RBFOX1, GRM4, SBK1, DPP6, ABCA7, SHISA2, SLC12A5, FGFR2, ARC, MAPT, TJP3, KIF1A, SHANK2, RIPOR2, IGFBP2, IGFBP5, SORCS2, NAV2,
GDF15, FADS1, SEZ6, PDE9A, MYH14, VEGFA, HOOK2, AP3B2, ENO2, SYN2, ATCAY, EGR2, PRKCSH, KCNMA1, LRIG1, NRXN1, CACNA1H, KIF5A, FLNB, LFNG, PALM, GALNT9, SULT4A1, CDH8, EGR1,
KIF5C, SULF2, KCNQ2, DPF1, TNS1, NKAIN1, BSN, PROM1, FOS, CELF4, FANCA, PRDM16, KALRN, COL5A1, SRCIN1, GADD45G, MCF2L, STMN3, CDH4, DPYSL2, ADCY2, CHEK2, NOS1, FSCN1, DIRAS1,
CTDSP2, MAST1, KIF21B, CACNA1A, IRS2, CELSR3, SPOCK2, PCDHGA5, TSPOAP1, SH3GL2, INA, LGALSL, CACNA1I, SHANK1, EPHB6, CPLX2, SMIM29, COLEC11, ATP1B2, ANKRD24, PKN1, DLC1, PDE2A, GABRB3, CACNA1B,
DCLK1, WNK2, CDKN1A, TRPM2, PTPRS, DBN1, COL9A3, DDIT4, COL1A1, PRNP, TLCD3B, APOE, HECA, UNC13A, FASN, RAP1GAP2, GRIK3, SPEG, PRKAR1B, COL23A1, UCHL1, PTP4A3, EFNA2, ALDOC
